Compound: ACYCLOVIR
Species: Homo sapiens
Database: DGIdb

Targets (6):
- ABL1 (ABL proto-oncogene 1, non-receptor tyrosine kinase): NCI
- DNTT (DNA nucleotidylexotransferase): NCI
- IL10 (interleukin 10): NCI
- NUDT15 (nudix hydrolase 15): PharmGKB
- RECQL (RecQ like helicase): DTC
- SLC15A1 (solute carrier family 15 member 1): NCI
